Organism: Sus scrofa
Source: Gene Ontology annotations
Aspect: biological process
Evidence codes: IBA biological aspect of ancestor; IEA electronic annotation

Genes annotated directly (2):
- GABRB3 (gamma-aminobutyric acid type A receptor subunit beta3): involved in, IEA
- INSYN1 (inhibitory synaptic factor 1): involved in, IBA; IEA

GO term: inhibitory postsynaptic potential
A process that causes a temporary decrease in postsynaptic membrane potential due to the flow of negatively charged ions into the postsynaptic cell. The flow of ions that causes an IPSP is an inhibitory postsynaptic current (IPSC) and makes it more difficult for the neuron to fire an action potential.
Identifier: GO:0060080
Synonyms: regulation of inhibitory post-synaptic membrane potential
Parent terms: is a regulation of postsynaptic membrane potential; part of chemical synaptic transmission, postsynaptic
